Organism: Xenopus tropicalis
Source: Alliance of Genome Resources disease annotations
Evidence codes: IEA electronic annotation

Associated genes (2):
- cacna1a (calcium channel, voltage-dependent, P/Q type, alpha 1A subunit): implicated via orthology, IEA based on CACNA1A (Hsa), cac (Dme)
- cacna1e (calcium channel, voltage-dependent, R type, alpha 1E subunit): implicated via orthology, IEA based on cac (Dme)

Disease: familial hemiplegic migraine 1
A familial hemiplegic migraine that is commonly associated with cerebellar degeneration and has material basis in heterozygous mutation in CACNA1A on 19p13.
Identifier: DOID:0111181
Synonyms: familial hemiplegic migraine 1 with progressive cerebellar ataxia; familial hemiplegic migraine1 with progressive cerebellar ataxia; Familial Hemiplegic Migraine, Type 1; FHM; FHM1; MHP1
Parent terms: is a cerebellar ataxia; is a familial hemiplegic migraine
